GSK346294
Homo sapiens, Probes & Drugs

Targets (5):
- STK26 (serine/threonine kinase 26): inhibitor; biochemical pActivity 5.73
- PLK1 (polo like kinase 1): inhibitor; biochemical pActivity 6.07
- MAP2K2 (mitogen-activated protein kinase kinase 2): inhibitor; biochemical pActivity 5.7
- RIOK2 (RIO kinase 2): inhibitor; biochemical pActivity 5.67
- AKT2 (AKT serine/threonine kinase 2): inhibitor; biochemical pActivity 5.64
